# AK001796 (MIR4435-2 host gene)

Organism: Homo sapiens
Source: LncTarD

Positively regulated targets (2):
- MDM2 (MDM2 proto-oncogene): Esophagus squamous cell carcinoma, cell growth(+); PMID 29568233, 30223861
- TP53 (tumor protein p53): Esophagus squamous cell carcinoma, cell growth(+); PMID 29568233, 30223861
